Gene list: htr7
Organism: Homo sapiens
Source: Harmonizome dataset GeneRIF Biological Term Annotations
Set type: biological term
Association: gene-biological term associations from literature-supported statements describing functions of genes
Measurement: association by literature curation
5-hydroxytryptamine (serotonin) receptor 7, adenylate cyclase-coupled. The neurotransmitter, serotonin, is thought to play a role in various cognitive and behavioral functions. The serotonin receptor encoded by this gene belongs to the superfamily of G protein-coupled receptors and the gene is a candidate locus for involvement in autistic disorder and other neuropsychiatric disorders. Three splice variants have been identified which encode proteins that differ in the length of their carboxy terminal ends. [provided by RefSeq, Jul 2008] (NCBI Entrez Gene Database, 3363)

Genes (2):
HTR2B, HTR7
